Organism: Mus musculus
Source: Alliance of Genome Resources disease annotations
Evidence codes: IEA electronic annotation

Associated genes (1):
- Stra6 (stimulated by retinoic acid gene 6): implicated via orthology, IEA based on STRA6 (Hsa), stra6 (Dre)

Disease: syndromic microphthalmia 9
A syndromic microphthalmia characterized by bilateral clinical anophthalmia, pulmonary hypoplasia or aplasia, cardiac malformations, and diaphragmatic defects that has material basis in homozygous or compound heterozygous mutation in the STRA6 gene on chromosome 15q24.1.
Identifier: DOID:0111807
Synonyms: anophthalmia/microphthalmia and pulmonary hypoplasia; anophthalmia-pulmonary hypoplasia syndrome; Anophthalmia with Pulmonary Hypoplasia; clinical anophthalmia mild facial dysmorphism lung heart and diaphragm malformations; clinical anophthalmia with mild facial dysmorphism and variable malformations of the lung, heart, and diaphragm; ISOLATED ANOPHTHALMIA-MICROPHTHALMIA SYNDROME
Parent terms: is a autosomal recessive disease; is a syndromic microphthalmia; is a lung disease; is a Anophthalmia
